microRNA set: insulin-like growth factor receptor binding (GO:0005159)
Species: Mus musculus
Database: miEAA, GO Annotations indirect mature

microRNAs (76):
- mmu-miR-449a-5p
- mmu-miR-539-3p
- mmu-miR-208a-5p
- mmu-miR-381-3p
- mmu-miR-1187
- mmu-miR-324-3p
- mmu-miR-200a-3p
- mmu-miR-449b
- mmu-miR-3065-5p
- mmu-miR-466l-3p
- mmu-miR-615-5p
- mmu-miR-133a-3p
- mmu-miR-873a-5p
- mmu-miR-466i-3p
- mmu-miR-3095-5p
- mmu-miR-126a-3p
- mmu-miR-883b-5p
- mmu-miR-466m-3p
- mmu-miR-155-5p
- mmu-miR-466e-5p
- mmu-miR-297a-5p
- mmu-miR-425-5p
- mmu-miR-29b-3p
- mmu-miR-34a-5p
- mmu-miR-674-5p
- mmu-miR-494-3p
- mmu-miR-449c-5p
- mmu-miR-466f-3p
- mmu-miR-340-5p
- mmu-miR-669j
- mmu-miR-466a-5p
- mmu-miR-3473d
- mmu-miR-466p-5p
- mmu-miR-466l-5p
- mmu-miR-9-5p
- mmu-miR-181a-5p
- mmu-miR-758-3p
- mmu-miR-669f-3p
- mmu-miR-466i-5p
- mmu-miR-329-3p
- mmu-miR-141-3p
- mmu-let-7b-5p
- mmu-miR-669m-5p
- mmu-miR-346-3p
- mmu-miR-122-5p
- mmu-miR-34b-5p
- mmu-miR-15a-5p
- mmu-miR-1a-3p
- mmu-miR-1198-5p
- mmu-miR-466n-5p
- mmu-miR-448-3p
- mmu-miR-139-5p
- mmu-miR-466k
- mmu-miR-362-3p
- mmu-miR-125b-5p
- mmu-miR-18a-5p
- mmu-miR-466j
- mmu-miR-466d-5p
- mmu-miR-155-3p
- mmu-miR-29a-3p
- mmu-miR-96-3p
- mmu-miR-30e-5p
- mmu-miR-7b-5p
- mmu-miR-466o-3p
- mmu-miR-145a-5p
- mmu-miR-362-5p
- mmu-miR-149-5p
- mmu-miR-103-3p
- mmu-miR-24-3p
- mmu-miR-511-3p
- mmu-miR-466m-5p
- mmu-miR-3090-5p
- mmu-miR-124-3p
- mmu-miR-669i
- mmu-miR-34c-5p
- mmu-miR-466h-5p
